# lipid transport across blood-brain barrier (GO:1990379)

Organism: Mus musculus
Source: miEAA, GO Annotations indirect mature

microRNAs (10):
- mmu-miR-1195
- mmu-miR-15a-5p
- mmu-miR-201-5p
- mmu-miR-29a-3p
- mmu-miR-3082-5p
- mmu-miR-3089-5p
- mmu-miR-34b-5p
- mmu-miR-665-3p
- mmu-miR-706
- mmu-miR-804
